Organism: Homo sapiens
Source: Gene Ontology annotations
Aspect: molecular function
Evidence codes: EXP inferred from experiment; IDA direct assay; IEA electronic annotation; IMP mutant phenotype; IPI physical interaction; ISS sequence or structural similarity; NAS non-traceable author statement; TAS traceable author statement

Genes annotated directly (16):
- FOXC1 (forkhead box C1): enables, IDA PMID:14506133; IDA PMID:7957066
- FOXD1 (forkhead box D1): enables, IDA PMID:7957066
- FOXD4 (forkhead box D4): enables, ISS PMID:7957066
- FOXI1 (forkhead box I1): enables, NAS PMID:7957066
- FOXL1 (forkhead box L1): enables, NAS PMID:7957066
- HHEX (hematopoietically expressed homeobox): enables, IDA PMID:18755198
- HMGA1 (high mobility group AT-hook 1): enables, EXP PMID:22615915
- HMGA2 (high mobility group AT-hook 2): enables, IMP PMID:14627817; IDA PMID:20108983
- HMGB1 (high mobility group box 1): enables, IMP PMID:19223331; ISS
- HMGB2 (high mobility group box 2): enables, IDA PMID:11909973; IDA PMID:8339930
- HMGB3 (high mobility group box 3): enables, TAS PMID:9598312; ISS
- LEF1 (lymphoid enhancer binding factor 1): enables, ISS
- TERF1 (telomeric repeat binding factor 1): enables, IDA PMID:9130722
- TOP1 (DNA topoisomerase I): enables, EXP PMID:11283003
- TOP2A (DNA topoisomerase II alpha): enables, IDA PMID:22323612
- TREX1 (three prime repair exonuclease 1): enables, IEA

Complexes and other annotated entities (32):
- Neural progenitor-specific SWI/SNF ATP-dependent chromatin remodeling complex, ARID1B-SMARCA2 variant: enables, NAS PMID:12110891
- Muscle cell-specific SWI/SNF ATP-dependent chromatin remodeling complex, ACTL6B-ARID1A-SMARCA2 variant: enables, NAS PMID:12110891
- SWI/SNF ATP-dependent chromatin remodeling complex, ACTL6A-ARID1B-SMARCA4 variant: enables, NAS PMID:12110891
- Polybromo-associated SWI/SNF ATP-dependent chromatin remodeling complex, ACTL6A variant: enables, NAS PMID:12110891
- SWI/SNF ATP-dependent chromatin remodeling complex, ACTL6B-ARID1A-SMARCA2 variant: enables, NAS PMID:12110891
- SWI/SNF ATP-dependent chromatin remodeling complex, ACTL6B-ARID1A-SMARCA4 variant: enables, NAS PMID:12110891
- Neuron-specific SWI/SNF ATP-dependent chromatin remodeling complex, ARID1A-SMARCA4 variant: enables, NAS PMID:12110891
- Muscle cell-specific SWI/SNF ATP-dependent chromatin remodeling complex, ACTL6A-ARID1B-SMARCA2 variant: enables, NAS PMID:12110891
- Mitochondrial transcription initiation complex: enables, IPI PMID:29149603
- Brain-specific SWI/SNF ATP-dependent chromatin remodeling complex, ARID1A-SMARCA2 variant: enables, NAS PMID:12110891
- Neural progenitor-specific SWI/SNF ATP-dependent chromatin remodeling complex, ARID1A-SMARCA4 variant: enables, NAS PMID:12110891
- Muscle cell-specific SWI/SNF ATP-dependent chromatin remodeling complex, ACTL6A-ARID1A-SMARCA4 variant: enables, NAS PMID:12110891
- Neural progenitor-specific SWI/SNF ATP-dependent chromatin remodeling complex, ARID1A-SMARCA2 variant: enables, NAS PMID:12110891
- Muscle cell-specific SWI/SNF ATP-dependent chromatin remodeling complex, ACTL6B-ARID1B-SMARCA2 variant: enables, NAS PMID:12110891
- Muscle cell-specific SWI/SNF ATP-dependent chromatin remodeling complex, ACTL6B-ARID1B-SMARCA4 variant: enables, NAS PMID:12110891
- Brain-specific SWI/SNF ATP-dependent chromatin remodeling complex, ARID1B-SMARCA2 variant: enables, NAS PMID:12110891
- Embryonic stem cell-specific SWI/SNF ATP-dependent chromatin remodeling complex: enables, NAS PMID:12110891
- Neural progenitor-specific SWI/SNF ATP-dependent chromatin remodeling complex, ARID1B-SMARCA4 variant: enables, NAS PMID:12110891
- Brain-specific SWI/SNF ATP-dependent chromatin remodeling complex, ARID1A-SMARCA4 variant: enables, NAS PMID:12110891
- Neuron-specific SWI/SNF ATP-dependent chromatin remodeling complex, ARID1B-SMARCA4 variant: enables, NAS PMID:12110891
- Polybromo-associated SWI/SNF ATP-dependent chromatin remodeling complex, ACTL6B variant: enables, NAS PMID:12110891
- SWI/SNF ATP-dependent chromatin remodeling complex, ACTL6B-ARID1B-SMARCA2 variant: enables, NAS PMID:12110891
- SWI/SNF ATP-dependent chromatin remodeling complex, ACTL6B-ARID1B-SMARCA4 variant: enables, NAS PMID:12110891
- Neuron-specific SWI/SNF ATP-dependent chromatin remodeling complex, ARID1A-SMARCA2 variant: enables, NAS PMID:12110891
- SWI/SNF ATP-dependent chromatin remodeling complex, ACTL6A-ARID1B-SMARCA2 variant: enables, NAS PMID:12110891
- SWI/SNF ATP-dependent chromatin remodeling complex, ACTL6A-ARID1A-SMARCA2 variant: enables, NAS PMID:12110891
- SWI/SNF ATP-dependent chromatin remodeling complex, ACTL6A-ARID1A-SMARCA4 variant: enables, NAS PMID:12110891
- Muscle cell-specific SWI/SNF ATP-dependent chromatin remodeling complex, ACTL6B-ARID1A-SMARCA4 variant: enables, NAS PMID:12110891
- Brain-specific SWI/SNF ATP-dependent chromatin remodeling complex, ARID1B-SMARCA4 variant: enables, NAS PMID:12110891
- Muscle cell-specific SWI/SNF ATP-dependent chromatin remodeling complex, ACTL6A-ARID1B-SMARCA4 variant: enables, NAS PMID:12110891
- Muscle cell-specific SWI/SNF ATP-dependent chromatin remodeling complex, ACTL6A-ARID1A-SMARCA2 variant: enables, NAS PMID:12110891
- Neuron-specific SWI/SNF ATP-dependent chromatin remodeling complex, ARID1B-SMARCA2 variant: enables, NAS PMID:12110891

Further genes annotated to more specific terms (2):
PARP1, SAP30L

GO term: DNA binding, bending
The activity of binding selectively and non-covalently to and distorting the original structure of DNA, typically a straight helix, into a bend, or increasing the bend if the original structure was intrinsically bent due to its sequence.
Identifier: GO:0008301
Synonyms: DNA bending activity; DNA bending involving DNA binding
Parent terms: is a DNA binding
Child terms with annotated genes: non-sequence-specific DNA binding, bending (3)
